Irf3 (interferon regulatory factor 3)
Mus musculus, UniBind robust binding sites

Method: ChIP-seq peaks with a well-placed motif match, within 1000 bases of a transcription start site; from most of the collection's experiments

Genes with a site, most supported first (808):
ENSMUSG00000114980, Ccl4, Anxa7, Gm46246, Ccl5, Rtp4, Ifit1, Ifit1bl2, Ube2l6, Zbp1, Gm23723, Gm43712, Gbp7, Isg15, Bbc3, Plekha4, Ppp1r15a, Nono, Sp140, ENSMUSG00000097295, Rbms2, Wrap53, Trp53, ENSMUSG00000024205, Ccl12,
ENSMUSG00000045065, Gm5086, Cenpm, Zfp945, Tapbp, Gm19412, H2-T24, Hdgfl2, ENSMUSG00000088480, Mapre2, Ms4a12, Cutc, Cox15, Ifih1, Sppl2a, ENSMUSG00000105371, Gbp3, Gm43728, Il6, Oasl1, Gm13822, ENSMUSG00000106734, Herc6, Mtmr14, Clec4a1,
U2af2, Gm45133, Selenow, Tnfsf13b, Ddx60, Gm45418, Mir1957b, Gm47154, Shisa5, Macir, Gm7804, Zup1, Gm49339, Lilrb4b, Btbd2, Gns, Stat2, ENSMUSG00000087111, Dhx58, ENSMUSG00000112865, Tmem229b, Macc1, Dgkh, Acod1, Gm19303,
Zc3h7a, ENSMUSG00000116946, Gm49662, Cox17, ENSMUSG00000095464, Mx2, H2-K2, Trim26, Adgre1, Gypc, Fam53c, ENSMUSG00000076229, ENSMUSG00000117754, Tcirg1, Slc3a2, Polr2g, Jak2, Ifit3, Marchf5, Cpeb3, Gm25081, Wdr38, ENSMUSG00000085755, H4c14, Gm38227,
Csde1, Rigi, Ifnb1, Ptafr, Cox18, Cxcl10, Oasl2, Gm42917, Ncor2, Trim56, Zc3hav1, Tigd2, Foxp1, Usp18, Arap1, Nod2, Mir101c, Rab8b, Cybb, Mir223hg, Mid1, G530011O06Rik, Mrpl30, Mitd1, Cflar,
Ikbke, Elk4, F730311O21Rik, Gm37045, ENSMUSG00000077516, Smg7, Tor3a, Fcer1g, Gm37033, Gm38358, 4930488B22Rik, Cnksr3, Adgb, Tnfaip3, Calhm6, ENSMUSG00000097742, Gm48061, Gm5950, Slc17a8, Gm29684, Rap1b, ENSMUSG00000109297, Ccl2, Wfdc17, Cltc,
Cmpk2, Gm48585, ENSMUSG00000097081, Aoah, Or2w6, Hivep1, Gm34084, Tut7, ENSMUSG00000114354, ENSMUSG00000114352, Ktn1, Gm8894, Phf11b, Gm49095, Angpt1, ENSMUSG00000097805, Parp10, Tspo, Gm5475, Popdc2, Timmdc1, D16Ertd472e, Brd2, Gm50336, Tnf,
Or5v1b, Clic5, Gm17133, Arhgap28, Gm49944, Galm, Gm22542, Unc93b1, Cd274, 9130016M20Rik, Ifit3b, Dclre1c, Rnd3, Rbm43, Itprid2, Slc39a13, Ino80, Morrbid, Gm29010, Rbm39, Norad, ENSMUSG00000074629, Sys1, Cd40, Slc7a11,
Mbnl1, ENSMUSG00000106227, Gbp5, Gbp2, Tmem67, ENSMUSG00000082649, Tlr4, Macf1, Yars1, S100pbp, Cd52, C1qb, Pgd, A630072M18Rik, Insig1, Gm26608, Gm43184, Rhoh, Art3, 2010109A12Rik, Ccni, Wdfy3, ENSMUSG00000106492, Spp1, Gm42793,
Oas3, Gm43069, Oas1c, Oas1b, Trappc14, 6330418K02Rik, Samd9l, Snx10, Capg, 1600020E01Rik, Gm15856, Gm44182, Mill2, Isg20, Whamm, Trim21, Cln3, Apobr, Tmem219, Gm44850, Pgghg, Gm45555, Nsd3, Irf2, Gm16675,
Il15, Maml2, Nrg4, Tmem266, Mir3109, Tmod3, Armcx6, Ly96, Ptp4a1, Arid5a, Mgat4a, Gm8357, Wdr12, ENSMUSG00000086721, Cyp27a1, Dock10, Pid1, Sp110, Gm16094, Gm38130, Ube2f, Gin1, Ppip5k2, Vps4b, Ccnt2,
2900009J06Rik, Ptprc, ENSMUSG00000102822, Dennd1b, Ptgs2os2, Ncf2, Rnasel, C230024C17Rik, Cep350, ENSMUSG00000102833, Cenpl, Dars2, 2810442N19Rik, Gm37232, Fcgr4, Nectin4, Slamf7, Ifi207, Ifi205, Mir6904, Ust, Ltv1, Aig1, Gm47445, Scml4,
Gm35154, Ascc3, Lilrb4a, ENSMUSG00000112332, Anapc16, Ascc1, 1110002J07Rik, Gm26576, Gadd45b, Mfsd12, Ncln, Gm4799, Gm40723, Gas2l3, Mir7688, ENSMUSG00000112082, Gm34983, Tmtc2, Gm15663, Tbk1, Ddit3, ENSMUSG00000092384, LOC139637967, ENSMUSG00000040195, ENSMUSG00000087163,
Il23a, Pan2, Esyt1, Gm29585, Rpl41, Pik3ip1, Gm12592, Slc35e4, Znrf3, Plek, Aftph, Peli1, Lcp2, ENSMUSG00000082750, Clint1, Irgm1, Nhp2, 9530068E07Rik, Mir7671, G3bp1, Nlrp3, Top3a, Smcr8, Zfp287, Fxr2,
Nlrp1b, Ankfy1, Tmigd1, Lgals9, ENSMUSG00000070354, Evi2a, Gm17268, Rffl, Slfn9, Ccl6, Ddx52, Brip1, Brip1os, Vmp1, Ptrh2, Coil, Trim25, Tmem100, ENSMUSG00000085578, 4833417C18Rik, Igfbp4, Atp6v0a1, Tmem101, Hrob, Gna13,
Gm11696, Abca6, Cd300a, H3f3b, Tmc6, Rnf213, Ldah, ENSMUSG00000113669, Gm47713, ENSMUSG00000112171, Atxn7l1, Etv1, ENSMUSG00000064489, Arid4a, 3110056K07Rik, Zfp36l1, Gm47943, Aldh6a1, Lin52, Jdp2, Gm47863, Vipas39, Nrde2, ENSMUSG00000105928, Wdr37,
Gm48374, Lgals8, Ggps1, Arid4b, Mplkip, Sugct, Gm11292, ENSMUSG00000113440, Gcnt2, Cenpp, Nol8, Rnf44, Gm47602, Gm47417, Cast, Mef2c, Cd180, 4833420G17Rik, Il3ra, Nr1d2, Ndst2, Plau, Gm23502, Ghitm, Gm17173,
Rnase10, Slc39a2, ENSMUSG00000100162, Irf9, Cryl1, Wdfy2, Mir8098, Mir6541, Sorbs3, Gm49293, Gm49165, Gm49164, Htr2a, Lrrc63, Lcp1, Gm49001, Epsti1, Kbtbd7, Fbxl3, ENSMUSG00000115715, Gm8705, ENSMUSG00000115230, Gpt, Apobec3, Slc38a1,
Pced1b, Tmbim6, Tmt1a, Socs1, Marf1, Mir484, AA914427, Liph, Lpp, Parp14, Parp9, Dtx3l, Pla1a, Gm9968, Tomm70a, 4930453N24Rik, Hspa13, Mir155, Gm49226, Synj1, Runx1, 1600002D24Rik, Mx1, Synj2, Tagap,
Gm50433, Tbl3, Snrpc, Gm49803, Stk38, ENSMUSG00000117007, Zfp811, Gm26693, Daxx, BC051226, H2-K1, H2-DMb2, Gm16181, H2-D1, H2-T10, ENSMUSG00000092277, Ppp1r11, Or5v1, Nfkbie, Kat2b, Yju2, Gm16712, Ticam1, Tnfsf9, Gm11110,
Rab12, Tgif1, ENSMUSG00000097154, Gm31645, Fbxo11, Crem, Arhgap12, Trappc8, Mir6361, Ankhd1, Dcp2, Fem1c, Zfp608, Gm4221, Iigp1c, Cd74, Tcf4, Atp9b, Rela, Map3k11, Pcnx3, Slc25a45, Syvn1, Batf2, Zbtb3,
Gm50345, Slc15a3, ENSMUSG00000118027, AW112010, Ms4a7, Gm5692, Mpeg1, Smarca2, Asah2, Ifit1bl1, Hectd2, Pgam1, Pi4k2a, ENSMUSG00000117848, Wbp1l, Calhm2, Mir8090, Ccdc186, Atrnl1, Upf2, Celf2, 4930447M23Rik, 4921504E06Rik, Il1rn, Slc2a6,
Sptan1, ENSMUSG00000084143, Gm13556, Lhx2, Rbms1, ENSMUSG00000085439, Sestd1, Gm13686, Calcrl, ENSMUSG00000085261, Ehd4, ENSMUSG00000082044, Gm14052, Pcna, ENSMUSG00000087377, Cds2, Gm26227, Gm5535, Cst3, Scrt2, Manbal, Stk4, Slpi, Ube2v1, Stx16,
Ogfr, Helz2, Uckl1, Pik3ca, Bltp1, 1700017G19Rik, Intu, ENSMUSG00000104166, Gm37170, Gm24150, Tmem144, Gask1b, ENSMUSG00000102191, Fcrl1, Khdc4, Pmvk, Adar, Slc39a1, Snx27, Vps72, Ctss, 2010016I18Rik, Gm43070, Cd53, Gnai3,
Taf13, Vav3, Gm42994, Ints12, Gstcd, Gm24728, ENSMUSG00000085295, Virma, ENSMUSG00000087049, Gm12366, Bag1, Chmp5, Stra6l, ENSMUSG00000083735, Gm12609, 0610043K17Rik, Rad54l, Gm12951, Stk40, Psmb2, Fgr, Gm12982, ENSMUSG00000085002, Mul1, 4930515B02Rik,
Plekhn1, Gm42660, Rbks, Babam2, Tmem129, Tacc3, Sh3tc1, Tbc1d14, Gm42507, Stx18, Gm40304, Dthd1, Gm19619, ENSMUSG00000060183, Gm2673, Gbp9, Gm43302, Gbp6, Gtpbp6, Oas1a, Setd1b, Rilpl2, Clip2, Gm42884, Rasa4,
Orai2, Prkrip1, Gm43378, Zfp655, Pomp, Irf5, Tmem140, Clec5a, Skap2, Gm44077, Creb5, Eif2ak3, Gm17034, Rab43, Gm44204, ENSMUSG00000108574, Gm44439, Gm16556, Clec4a2, Clec4d, Grcc10, Rnu7, Cdca3, Usp5, Gapdh,
Klrb1c, Clec12a, Clec7a, Klra2, Etv6, Crebl2, Emp1, Ptpro, Amn1, Pira12, Tmem150b, Napa, Gm23099, Gemin7, Pvr, ENSMUSG00000090075, Rps19, 4732471J01Rik, Hnrnpul1, Snrpa, Actmap, Zfp382, ENSMUSG00000093153, Cd33, 2310002F09Rik,
Napsa, Akt1s1, Tbc1d17, Mir707, Ap2a1, Spty2d1, Gm32031, E2f8, Gm2788, Gm32633, AU020206, Ctsc, Picalm, 2310010J17Rik, Capn5, P2ry6, Gm45319, Trim34a, Trim12a, Gm15133, Trim12c, Trim30c, Gm45017, Arl6ip1, Gm23229,
Il27, Gdpd3, Gm21984, Mylpf, Tbc1d10b, Phkg2, Gm28198, Itgam, ENSMUSG00000108596, Itgax, Spef1l, Ifitm3, Rnh1, Tnni2, Tnfrsf26, Lamp1, ENSMUSG00000110015, Msr1, Cyp4v3, ENSMUSG00000074357, Sap30, 2500002B13Rik, Tmem192, Atp13a1, Zfp866,
Niban3, Elmod2, Cyld, Nlrc5, ENSMUSG00000097194, E2f4, Psmb10, Txnl4b, Dhx38, Mlkl, Maf, ENSMUSG00000104484, Abcb10, ENSMUSG00000110498, Gm45746, Cwf19l2, Casp12, Birc3, Mtmr2, Slc36a4, Zfp317, Ppan, Icam1, Gm27201, St3gal4,
4930581F22Rik, Dcps, Nxpe1-ps, Il18, Alg9, Psma4, AY074887, Pml, ENSMUSG00000052143, Fem1b, Tcf12, Bcl2a1b, Gm29094, Gm17944, Atr, 1700065D16Rik, Dbr1, Gm38297, Uba5, Acad11, Tlr9, Uba7, Trex1, Clasp2, Bcl2a1c,
Tgfbr2, Azi2, Nktr, ENSMUSG00000111605, ENSMUSG00000081461, Cfp, P2ry10b, Tasl2
